ADAMTS4
Homo sapiens, Harmonizome dataset Pathway Commons Protein-Protein Interactions

ADAM metallopeptidase with thrombospondin type 1 motif, 4. This gene encodes a member of the ADAMTS (a disintegrin and metalloproteinase with thrombospondin motifs) protein family. Members of the family share several distinct protein modules, including a propeptide region, a metalloproteinase domain, a disintegrin-like domain, and a thrombospondin type 1 (TS) motif. Individual members of this family differ in the number of C-terminal TS motifs, and some have unique C-terminal domains. The enzyme encoded by this gene lacks a C-terminal TS motif. It is responsible for the degradation of aggrecan, a major proteoglycan of cartilage, and brevican, a brain-specific extracellular matrix protein. The cleavage of aggrecan and brevican suggests key roles of this enzyme in arthritic disease and in the central nervous system, potentially, in the progression of glioma. [provided by RefSeq, Jul 2008] (NCBI Entrez Gene Database, 9507)

Link: http://www.ncbi.nlm.nih.gov/gene/9507
Set type: interacting protein
Association: protein-protein associations from low-throughput or high-throughput protein-protein interaction data
Measurement: association by data aggregation

Genes (15):
- ACAN (aggrecan)
- B3GLCT (beta 3-glucosyltransferase)
- BCAN (brevican)
- ELAVL1 (ELAV like RNA binding protein 1)
- FN1 (fibronectin 1)
- FURIN (furin, paired basic amino acid cleaving enzyme)
- HP (haptoglobin)
- MT2A (metallothionein 2A)
- POFUT2 (protein O-fucosyltransferase 2)
- SERPINA1 (serpin family A member 1)
- SERPINA3 (serpin family A member 3)
- SRPX2 (sushi repeat containing protein X-linked 2)
- UBC (ubiquitin C)
- YTHDC1 (YTH N6-methyladenosine RNA binding protein C1)
- ZBTB16 (zinc finger and BTB domain containing 16)
